Gene set: PMC2704572__F2
Species: Homo sapiens
Database: Harmonizome dataset PFOCR Pathway Figure Associations 2023
Description: Some complement proteins can accelerate tumor growth (Pathway Figure Optical Character Recognition, )
Study: PMC2704572
Link: https://pfocr.wikipathways.org/figures/PMC2704572__F2.html
Set type: pathway

Genes (8):
C2, C3, C4A, C4B, C5, FH, MASP1, MASP2
